GO term: receptor ligand inhibitor activity
Species: Bos taurus
Database: Gene Ontology annotations
Description: Binds to and decreases the activity of the ligand of a signaling receptor.
Identifier: GO:0141069
Synonyms: signaling receptor ligand inhibitor activity
Parent terms: is a molecular function inhibitor activity
Aspect: molecular function
Evidence codes: IBA biological aspect of ancestor; IEA electronic annotation; ISS sequence or structural similarity

Genes annotated directly (3):
- NRROS (negative regulator of reactive oxygen species): enables, ISS
- NOG (noggin): enables, IBA
- HSP90AB1 (heat shock protein 90 alpha family class B member 1): enables, ISS

Genes annotated directly: enables, IEA (6):
- CER1 (cerberus 1, DAN family BMP antagonist)
- GREM1 (gremlin 1, DAN family BMP antagonist)
- IGFBP2 (insulin like growth factor binding protein 2)
- LRRC32 (leucine rich repeat containing 32)
- LTBP1 (latent transforming growth factor beta binding protein 1)
- NBL1 (NBL1, DAN family BMP antagonist)
